TG(22:1(13Z)/18:3(9Z,12Z,15Z)/22:1(13Z))
Homo sapiens, Harmonizome dataset HMDB Metabolites of Enzymes

Link: http://www.hmdb.ca/metabolites/HMDB51799
Set type: metabolite
Association: protein-metabolite associations by manual literature curation
Measurement: association by literature curation

Genes (34):
APOA1, APOA4, APOA5, APOB, APOC3, APOE, CD36, CEL, CES1, CETP, CPT1A, CPT1B, CPT2, DGAT1, DGAT2, LIPA, LIPC, LIPE, LIPF, LIPG, LPL, MGLL, MOGAT1, MOGAT2, MOGAT3,
MTTP, P4HB, PLB1, PNLIP, PNLIPRP1, PNLIPRP2, PNPLA3, PNPLA4, SLC27A1
